# 500 genes up-regulated by SARS-CoV-2 in human A549 cells from GSE154613

Organism: Homo sapiens
Source: Enrichr library COVID-19 Related Gene Sets 2021
Set type: gene sets from coronavirus studies: infection signatures, host interactors and screen hits
Resource: https://maayanlab.cloud/covid19/

Genes (476):
FTH1, DRAM1, IRAK2, FGA, WWC1, AZI2, SOX2, NAA15, VNN1, CSF1, NRP1, BACH1, CXCL2, CD44, PPP1R15B, SOCS6, TIFA, RIT1, PON2, IPMK, ELL2, DLL4, FOSL2, OLR1, SLC26A9,
GFPT1, NCK1, RASD1, IRF1, MKKS, GJA1, EPAS1, LBP, CD47, PTPN12, RBAK, COA6, NR4A3, IER3, TGM2, FRS3, NPC1, ARRDC3, JUN, PPP4R2, SERPINA3, PHLDA1, PLAUR, NUAK2, RPIA,
HIVEP1, ACO1, KIAA1217, TMED7, TDO2, MRPL33, VLDLR, TGFBR1, TC2N, ACOT9, ICAM1, DNAJB11, FSTL1, STAT5A, ETNK1, SLCO5A1, PLA2G4C, SLC25A25, HDX, TRIM36, RNF19B, NR4A1, TOP1, ABCA1, C1R,
KPNA4, PTP4A1, SMAD3, CXCL1, RPS27A, ZSWIM4, MAP2K3, TNIP1, DDIT4, ANKRD12, BHLHE40, KDM3A, CLDN1, TOM1, GEM, MAP3K8, FOSB, TNFAIP3, ZNF503, DUSP5, PLSCR1, MFHAS1, ADAM17, NABP1, PLOD2,
RSRC2, PLK2, NFKBID, SAT1, SLAIN1, KLF10, TRIB1, LXN, CEBPG, MAK16, HKDC1, EMG1, FBXO30, CPEB4, ESCO1, CTSC, PTP4A2, BZW2, UBD, C3, NFKBIB, IFNAR1, CCNT1, SAMD9L, SAV1,
SFR1, SLC30A7, TGFBI, SERPINB9, AHR, NAMPT, C1S, PDP1, CLINT1, SPRY4, HIVEP2, NCOA7, EGR1, TIPARP, ATP1B1, MAPK6, PDE4D, CP, NFKB1, OGFRL1, TPBG, SOCS5, PTGES, CD83, SNAPC1,
STOM, AMPD3, C4BPA, SLC2A3, CYP1B1, RHOV, HDGF, JAK2, GBP3, ZNF614, EFNA1, GOLT1B, TDP2, FOS, DNAJB9, ACBD3, ARID4B, STEAP2, SLFN11, PLA2G4A, SERPINE2, EDEM1, DNAH2, PROX1, BCL3,
NFE2L2, GLIPR1, GJB2, ST3GAL4, CCL20, BID, ASS1, CLSTN3, MORC4, ZC3H12A, TFPI, PMAIP1, PNRC1, AKR1C2, TFPI2, RSPO3, CCNL1, PTGS2, RUNX1, DUSP16, FEZ1, ZDHHC21, FGG, ZBTB10, RDH10,
FGD6, NNMT, PDZK1IP1, NFKBIE, TMED5, CYLD, CHMP2B, RB1CC1, IL1A, ITIH2, CXCL3, TBC1D12, GABARAPL1, ZFYVE16, BTG3, SDE2, ZBED5, SLC44A1, DDIT3, PARP9, SAA2, TNFAIP2, UBE2L6, MARCKS, PLEKHG2,
MFSD1, SLC23A2, IL6, NKX3-1, ABLIM3, CLDN12, LACC1, EVA1C, APOL1, DNAJC12, EIF5B, LTBP2, CA12, SELE, IER5, DTX3L, SLC39A8, GLRX, PAPPA, CRLF2, SGK1, ANKRD33B, ETV6, PLAU, SLC2A6,
GNG11, NAV3, ACSL4, SLC11A2, SYCP2L, RCAN1, TRIM31, SOD2, ITPRIP, LAMB3, ROBO1, IL6ST, B3GNT5, LACTB, LCN2, IL32, MAFF, NDUFA5, IL1B, RNF145, LYN, B2M, CYBB, GOPC, ZNF292,
TDG, IFNAR2, PPP1R15A, BMAL2, TBC1D7, SDCBP, FNDC3A, MIER3, RHOQ, TRIML2, FNDC3B, NFIL3, HSPA5, CFB, ARHGAP42, SOCS3, RASSF8, NFKBIZ, NFKB2, NPHS1, SERTAD2, MANF, IFNGR1, CLIC4, ALCAM,
TRIM25, KDM6B, STEAP1, GBP2, PRDM1, TYMP, SLC25A30, DUSP6, IGFBP4, TLE1, RAB18, ZNF613, SIRT1, LPAR1, SMIM13, PLD1, CXCL5, TLK2, IRF2BP2, SERPINB8, TNS1, NDUFV2, GFPT2, CPVL, IFI16,
SLCO2B1, RGS2, OPTN, EHF, ZHX2, UBLCP1, LARP4, SP6, RELB, CNTNAP1, SLFN5, UGP2, FOSL1, OSMR, PDCD5, IER2, CREM, MMD, SPTSSA, NFKBIA, HIF1A, TNFSF14, PAPSS2, UXS1, G0S2,
FGB, C1QTNF1, ZNF567, BCL2A1, UGCG, NRIP1, DCP2, RLF, FOXQ1, UNC5D, CFLAR, ZFAND5, STAT1, CHD2, SLC12A7, WTAP, PTBP3, GREM1, GCH1, DUSP10, PNKD, TRMT10C, PLIN2, XDH, VEZT,
AKR1C1, B4GALT1, MIMS1, RASGRP1, TMEM165, SLC19A3, CD46, ZBTB21, GABRA5, KRAS, TMC5, CD55, STK17A, RAB31, HRH1, RIPK2, IKBKE, RAB8B, CEBPD, C1RL, NAB1, SRGN, ATF3, FOXN2, CDC25B,
CTSS, NR4A2, CASP10, CCDC71L, SLC7A2, STEAP4, USP12, RND1, GBP1, COL12A1, STRIP2, ID1, KLF6, TFAM, CCL2, BIRC3, IRS2, COPS2, RAI14, IL4R, CEBPB, GDF15, EREG, HINT3, FRRS1,
RHCG, GDAP2, ZC3H12C, HAS2, TNFRSF9, PML, MCL1, STC1, BCL6, ZFP36, F11R, MREG, TMEM39A, SBNO2, SLC46A3, RARRES1, APOL6, NCOA4, ERN1, PTGR1, PHLDB2, CA8, SLPI, UBE2E1, PRRX2,
MAP3K13, SDC4, KLF5, DOCK4, XBP1, ZEB2, KYNU, USO1, CREG1, LIF, BMPER, TRIM37, PLEKHS1, DENND4C, SNAP25, THBD, BAZ1A, ABTB2, PDGFRL, SAA1, RASEF, CDC42SE2, ITGA2, RICTOR, OTUD1,
CTSB

Study: GSE154613
